Organism: Homo sapiens
Source: miEAA, NPInter precursor

microRNAs (2):
- hsa-mir-148a
- hsa-mir-148b

microRNA set: PYCR2
